skeletal myofibril assembly
Rattus norvegicus, Gene Ontology annotations

The process whose specific outcome is the progression of the skeletal myofibril over time, from its formation to the mature structure. A skeletal myofibril is a myofibril specific to skeletal muscle cells.

Identifier: GO:0014866
Parent terms: is a myofibril assembly
Child terms with annotated genes: skeletal muscle thin filament assembly (6); skeletal muscle myosin thick filament assembly (2)
Aspect: biological process
Evidence codes: IEA electronic annotation; ISO sequence orthology

Genes annotated directly (2):
- Plec (plectin): involved in, ISO
- Cflar (CASP8 and FADD-like apoptosis regulator): involved in, IEA; ISO

Further genes annotated to more specific terms (6):
- Prox1 (prospero homeobox 1)
- Lmod3 (leiomodin 3)
- Tcap (titin-cap)
- Actc1 (actin, alpha, cardiac muscle 1)
- Acta1 (actin, alpha 1, skeletal muscle)
- Ttn (titin)
